Organism: Homo sapiens
Source: Harmonizome dataset Sanger Dependency Map Cancer Cell Line Proteomics
Set type: cell line
Association: gene-cell line associations by differential expression of genes across cell lines
Measurement: protein expression by mass spectrometry

Higher abundance (99):
- ACADM (acyl-CoA dehydrogenase medium chain)
- ACO2 (aconitase 2)
- ACSL3 (acyl-CoA synthetase long chain family member 3)
- AFG3L2 (AFG3 like matrix AAA peptidase subunit 2)
- ALG5 (ALG5 dolichyl-phosphate beta-glucosyltransferase)
- ATP6V1H (ATPase H+ transporting V1 subunit H)
- C1QBP (complement C1q binding protein)
- CDK2 (cyclin dependent kinase 2)
- CHCHD3 (coiled-coil-helix-coiled-coil-helix domain containing 3)
- CHTOP (chromatin target of PRMT1)
- CLPX (caseinolytic mitochondrial matrix peptidase chaperone subunit X)
- CMC2 (C-X9-C motif containing 2)
- CNP (2',3'-cyclic nucleotide 3' phosphodiesterase)
- COA6 (cytochrome c oxidase assembly factor 6)
- COQ9 (coenzyme Q9)
- COX4I1 (cytochrome c oxidase subunit 4I1)
- COX5A (cytochrome c oxidase subunit 5A)
- COX5B (cytochrome c oxidase subunit 5B)
- COX6A1 (cytochrome c oxidase subunit 6A1)
- COX6C (cytochrome c oxidase subunit 6C)
- COX7A2L (cytochrome c oxidase subunit 7A2 like)
- COX7C (cytochrome c oxidase subunit 7C)
- CSPG4 (chondroitin sulfate proteoglycan 4)
- CYP27A1 (cytochrome P450 family 27 subfamily A member 1)
- DLAT (dihydrolipoamide S-acetyltransferase)
- DLD (dihydrolipoamide dehydrogenase)
- DLST (dihydrolipoamide S-succinyltransferase)
- ERP29 (endoplasmic reticulum protein 29)
- FAM193B (family with sequence similarity 193 member B)
- FH (fumarate hydratase)
- FNDC3A (fibronectin type III domain containing 3A)
- GOT2 (glutamic-oxaloacetic transaminase 2)
- HADHA (hydroxyacyl-CoA dehydrogenase trifunctional multienzyme complex subunit alpha)
- HEXB (hexosaminidase subunit beta)
- IARS2 (isoleucyl-tRNA synthetase 2, mitochondrial)
- IDH3A (isocitrate dehydrogenase (NAD(+)) 3 catalytic subunit alpha)
- IDH3B (isocitrate dehydrogenase (NAD(+)) 3 non-catalytic subunit beta)
- IGHVII-60-1 (immunoglobulin heavy variable (II)-60-1 (pseudogene))
- IGSF8 (immunoglobulin superfamily member 8)
- IMMT (inner membrane mitochondrial protein)
- LAMA1 (laminin subunit alpha 1)
- LARS2 (leucyl-tRNA synthetase 2, mitochondrial)
- LCP1 (lymphocyte cytosolic protein 1)
- LOC102724978
- LOC105374084
- LOC105377329 (uncharacterized LOC105377329)
- LOC105377427
- LOC440792
- LONP1 (lon peptidase 1, mitochondrial)
- LRPAP1 (LDL receptor related protein associated protein 1)
- MESTP1 (mesoderm specific transcript pseudogene 1)
- MIPEP (mitochondrial intermediate peptidase)
- MKKS (MKKS centrosomal shuttling protein)
- NAGLU (N-acetyl-alpha-glucosaminidase)
- NDUFAB1 (NADH:ubiquinone oxidoreductase subunit AB1)
- NEDD4L (NEDD4 like E3 ubiquitin protein ligase)
- NNT (nicotinamide nucleotide transhydrogenase)
- NUCLEOLINP2 (nucleolin pseudogene 2)
- OGDH (oxoglutarate dehydrogenase)
- PDHB (pyruvate dehydrogenase E1 subunit beta)
- PDHX (pyruvate dehydrogenase complex component X)
- PMPCA (peptidase, mitochondrial processing subunit alpha)
- PMPCB (peptidase, mitochondrial processing subunit beta)
- PON2 (paraoxonase 2)
- PRIM1 (DNA primase subunit 1)
- PRIM2 (DNA primase subunit 2)
- PRTFDC1 (phosphoribosyl transferase domain containing 1)
- QDPR (quinoid dihydropteridine reductase)
- RAB27A (RAB27A, member RAS oncogene family)
- RAB5B (RAB5B, member RAS oncogene family)
- RAB7A (RAB7A, member RAS oncogene family)
- RNF5 (ring finger protein 5)
- SCAMP3 (secretory carrier membrane protein 3)
- SCARB2 (scavenger receptor class B member 2)
- SCO1 (synthesis of cytochrome C oxidase 1)
- SLC25A13 (solute carrier family 25 member 13)
- SNCA (synuclein alpha)
- SORT1 (sortilin 1)
- ST3GAL4 (ST3 beta-galactoside alpha-2,3-sialyltransferase 4)
- STX6 (syntaxin 6)
- SUCLA2 (succinate-CoA ligase ADP-forming subunit beta)
- SUCLG1 (succinate-CoA ligase GDP/ADP-forming subunit alpha)
- SYNGR1 (synaptogyrin 1)
- THBS2 (thrombospondin 2)
- TIMM50 (translocase of inner mitochondrial membrane 50)
- TIMM9 (translocase of inner mitochondrial membrane 9)
- TMUB1 (transmembrane and ubiquitin like domain containing 1)
- TOMM22 (translocase of outer mitochondrial membrane 22)
- TOMM7 (translocase of outer mitochondrial membrane 7)
- TUFM (Tu translation elongation factor, mitochondrial)
- UBL3 (ubiquitin like 3)
- UQCRB (ubiquinol-cytochrome c reductase binding protein)
- UQCRC1 (ubiquinol-cytochrome c reductase core protein 1)
- UQCRC2 (ubiquinol-cytochrome c reductase core protein 2)
- UQCRFS1 (ubiquinol-cytochrome c reductase, Rieske iron-sulfur polypeptide 1)
- UQCRQ (ubiquinol-cytochrome c reductase complex III subunit VII)
- VAT1 (vesicle amine transport 1)
- VKORC1 (vitamin K epoxide reductase complex subunit 1)
- VWA8 (von Willebrand factor A domain containing 8)

Lower abundance (99):
- IFT27 (intraflagellar transport 27)
- CXorf38 (chromosome X open reading frame 38)
- DDX51 (DEAD-box helicase 51)
- MYOF (myoferlin)
- TPRKB (TP53RK binding protein)
- ZNF652 (zinc finger protein 652)
- TACSTD2 (tumor associated calcium signal transducer 2)
- ECT2 (epithelial cell transforming 2)
- RANGRF (RAN guanine nucleotide release factor)
- DOHH (deoxyhypusine hydroxylase)
- GTF3C3 (general transcription factor IIIC subunit 3)
- C19orf25 (chromosome 19 open reading frame 25)
- SERPINA10 (serpin family A member 10)
- DLGAP4 (DLG associated protein 4)
- CNOT10 (CCR4-NOT transcription complex subunit 10)
- BRAT1 (BRCA1 associated ATM activator 1)
- TUSC2 (tumor suppressor 2, mitochondrial calcium regulator)
- MORC2 (MORC family CW-type zinc finger 2)
- GCFC2 (GC-rich sequence DNA-binding factor 2)
- DDB1 (damage specific DNA binding protein 1)
- LOC100422168
- SLC39A4 (solute carrier family 39 member 4)
- DPYSL4 (dihydropyrimidinase like 4)
- FHL1 (four and a half LIM domains 1)
- OR4K3 (olfactory receptor family 4 subfamily K member 3 (gene/pseudogene))
- ZNF566 (zinc finger protein 566)
- TSC22D2 (TSC22 domain family member 2)
- SPRR3 (small proline rich protein 3)
- RYR1 (ryanodine receptor 1)
- AURKA (aurora kinase A)
- SESTD1 (SEC14 and spectrin domain containing 1)
- HELZ (helicase with zinc finger)
- PRPF38B (pre-mRNA processing factor 38B)
- USF1 (upstream transcription factor 1)
- UBE2L6 (ubiquitin conjugating enzyme E2 L6)
- STK39 (serine/threonine kinase 39)
- MCL1 (MCL1 apoptosis regulator, BCL2 family member)
- CAMK2G (calcium/calmodulin dependent protein kinase II gamma)
- CRCP (CGRP receptor component)
- PTP4A2 (protein tyrosine phosphatase 4A2)
- GEMIN2 (gem nuclear organelle associated protein 2)
- ANKRD40 (ankyrin repeat domain 40)
- ERCC6L (ERCC excision repair 6 like DNA helicase)
- CMSS1 (cms1 ribosomal small subunit homolog)
- CLP1 (cleavage factor polyribonucleotide kinase subunit 1)
- SCG2 (secretogranin II)
- XIAP (X-linked inhibitor of apoptosis)
- KIFC3 (kinesin family member C3)
- EPHA2 (EPH receptor A2)
- VPS33A (VPS33A core subunit of CORVET and HOPS complexes)
- TDP2 (tyrosyl-DNA phosphodiesterase 2)
- ZCRB1 (zinc finger CCHC-type and RNA binding motif containing 1)
- BABAM1 (BRISC and BRCA1 A complex member 1)
- AP3S2 (adaptor related protein complex 3 subunit sigma 2)
- DPCD (deleted in primary ciliary dyskinesia homolog (mouse))
- RABEP2 (rabaptin, RAB GTPase binding effector protein 2)
- MASTL (microtubule associated serine/threonine kinase like)
- UBE2J1 (ubiquitin conjugating enzyme E2 J1)
- GTF3C5 (general transcription factor IIIC subunit 5)
- PLPP6 (phospholipid phosphatase 6)
- RNF14 (ring finger protein 14)
- GYG2 (glycogenin 2)
- TBCD (tubulin folding cofactor D)
- COG7 (component of oligomeric golgi complex 7)
- RAB1C (RAB1C, member RAS oncogene family (pseudogene))
- ALDH5A1 (aldehyde dehydrogenase 5 family member A1)
- GALNT3 (polypeptide N-acetylgalactosaminyltransferase 3)
- CPT1A (carnitine palmitoyltransferase 1A)
- CAV2 (caveolin 2)
- POLR2K (RNA polymerase II, I and III subunit K)
- PDZD11 (PDZ domain containing 11)
- MAP2K3 (mitogen-activated protein kinase kinase 3)
- OCLN (occludin)
- PPP4C (protein phosphatase 4 catalytic subunit)
- NUF2 (NUF2 component of NDC80 kinetochore complex)
- FZD6 (frizzled class receptor 6)
- MMP1 (matrix metallopeptidase 1)
- GPR45 (G protein-coupled receptor 45)
- SETX (senataxin)
- SIKE1 (suppressor of IKBKE 1)
- SLC16A3 (solute carrier family 16 member 3)
- CASP7 (caspase 7)
- GPATCH11 (G-patch domain containing 11)
- MAPK9 (mitogen-activated protein kinase 9)
- NCAPG (non-SMC condensin I complex subunit G)
- RNF181 (ring finger protein 181)
- ANKRD13A (ankyrin repeat domain 13A)
- RICTOR (RPTOR independent companion of MTOR complex 2)
- RAVER1 (ribonucleoprotein, PTB binding 1)
- GINS4 (GINS complex subunit 4)
- JUNB (JunB proto-oncogene, AP-1 transcription factor subunit)
- FSD1 (fibronectin type III and SPRY domain containing 1)
- SH3RF1 (SH3 domain containing ring finger 1)
- RTTN (rotatin)
- PCYT1A (phosphate cytidylyltransferase 1A, choline)
- ASPSCR1 (ASPSCR1 tether for SLC2A4, UBX domain containing)
- LOC102723897 (WASH complex subunit 1 pseudogene)
- LSR (lipolysis stimulated lipoprotein receptor)
- COMMD9 (COMM domain containing 9)

Gene set: A2058
Link: https://cellmodelpassports.sanger.ac.uk/passports/SIDM00797
